positive regulation of programmed necrotic cell death
Macaca mulatta, Gene Ontology annotations

Any process that increases the frequency, rate or extent of programmed necrotic cell death.

Identifier: GO:0062100
Parent terms: is a positive regulation of programmed cell death; is a regulation of programmed necrotic cell death
Regulates: positively regulates programmed necrotic cell death
Child terms with annotated genes: positive regulation of necroptotic process (4)
Aspect: biological process
Evidence codes: IEA electronic annotation

Genes annotated directly (2):
- RIPK1 (receptor interacting serine/threonine kinase 1): involved in, IEA
- TP53 (tumor protein p53): involved in, IEA

Further genes annotated to more specific terms (3):
ADCY4 CASP6 RIPK3
